Organism: Homo sapiens
Source: Enrichr library PhenGenI Association 2021
Set type: genes mapped to variants associated with a trait
Resource: https://www.ncbi.nlm.nih.gov/gap/phegeni

Genes (13):
- EEF1A1P14 (eukaryotic translation elongation factor 1 alpha 1 pseudogene 14)
- OR3A1 (olfactory receptor family 3 subfamily A member 1)
- MTHFD2P1 (methylenetetrahydrofolate dehydrogenase (NADP+ dependent) 2, methenyltetrahydrofolate cyclohydrolase pseudogene 1)
- RIMS2 (regulating synaptic membrane exocytosis 2)
- RANP6 (RAN pseudogene 6)
- KCNT2 (potassium sodium-activated channel subfamily T member 2)
- FAM53B (family with sequence similarity 53 member B)
- MORF4 (mortality factor 4 (pseudogene))
- CDK1 (cyclin dependent kinase 1)
- OR3A2 (olfactory receptor family 3 subfamily A member 2)
- NCOR2 (nuclear receptor corepressor 2)
- STEAP3 (STEAP3 metalloreductase)
- HNRNPKP4 (heterogeneous nuclear ribonucleoprotein K pseudogene 4)

Set: Cocaine-Related Disorders
